Organism: Homo sapiens
Source: CellMarker 2.0
Tissue: Hippocampus
Condition: normal

Marker genes (1):
- CD68 (CD68 molecule): experiment (PMID 33875655)

Cell type: Activated microglial cell, Hippocampus
Papers: Transcriptomic analysis to identify genes associated with selective hippocampal vulnerability in Alzheimer's disease. Nature communications 2021 (PMID 33875655)
